Organism: Homo sapiens
Source: ChEA3 tissue library, endocrine glands
Content: genes co-expressed with the factor in samples of this tissue

Co-expressed genes (300):
LILRA2, ZCCHC8, DUTP8, AL031601.4, RP11-534I8.1, HMGB3P23, SNX19P1, P2RY10BP, MTCO1P17, OR2AF1P, CTD-2139B15.1, PPATP1, BANF1P4, RP11-1195F20.7, RP3-497J21.1, VN1R71P, OR2T2, CTD-2311A18.1, SEPTIN7P5, SNRPCP4, PRELID3BP3, KRTAP4-11, WBP1LP7, RP11-136I14.3, PIP5K1P2,
CD200R1L, OR10AA1P, UBE2V2P2, SIGLEC29P, ZNF479, RP11-444J21.2, OR4B2P, RP11-643N23.1, OR52S1P, HAUS1P3, NACAP6, RP1-276J11.3, RP11-1315F8.2, RP11-82O19.2, AC135999.2, AC104306.4, OR6C6, BEST1, RP11-1081L13.3, JKAMPP1, RP3-419C19.2, CTD-2335O3.2, RP4-630J13.1, RP1-121G13.3, ARL2BPP4,
RP4-595K12.2, HSPE1P27, TMIGD3, GLULP3, DSTNP4, RP4-717M23.2, RP11-40B20.1, MTND6P7, RP1-152L7.9, ODF1, CDCA4P2, RP11-547L9.1, LIPT1P1, SYF2P2, RP11-642D6.1, TMF1P1, CTB-25J19.1, SUPT20HL2, RP11-439E19.6, RBMXL2, RPL7L1P9, CT45A7, RP11-274B18.3, MTND2P20, RP11-501C14.7,
AC083863.5, RPL31P12, COX7CP1, DNAJA1P4, RPL35AP3, SPIC, LINC02210, RBM22P13, WDR45BP1, MIA-RAB4B, LGALS9B, RP11-139E19.2, FGL1, OR10AE1P, OR5M11, RP11-415D17.1, AC015688.3, RP11-139K1.2, RP11-364P2.2, CRYM, RP11-466C23.5, RP11-107P7.6, HSF2BP, AC069154.4, CD200R1,
RP11-1217F2.22, SIGLEC14, RP11-759A9.2, OR10W1, ZNF679, CXCR2P1, MTND1P11, ZRSR2P1, GAGE12E, AC005017.2, NTAN1P2, PSMA3P1, HNRNPA1P31, CIR1P2, MTND4P21, RPL35P6, CTD-2370N5.3, DCLRE1CP1, RPL36AP10, PLBD1, KRT18P26, RP11-312A15.3, RP11-166J5.1, RHOXF1, RP5-1009N12.1,
CTD-2313J17.3, NPM1P17, TMEM14DP, TKTL1, RP11-814E24.3, RPSAP60, PP2D1, ADGRE4P, RPSAP2, RP11-507K13.4, CTD-2537I9.19, SPATA1, CT45A10, RP11-458I7.1, RPS12P2, NPM1P13, NRBF2P3, GABRA6, CD84, RP11-545M17.3, RP11-215D10.1, RP11-81M19.1, AC006028.11, ITSN1, GSTP1P1,
HNRNPA3P4, RARS1P1, RP11-467H10.1, MRPL9P1, SIGLEC12, RPL21P44, FOLR2, GPBAR1, SRD5A3P1, DAB2, PRSS41, HPGDS, VDAC1P10, RNFT1P3, LAIR1, PHB1P7, CTSL3P, RP11-1319K7.1, RP11-195E2.2, GLRA2, MAPK6P4, MTND5P15, SDAD1P2, FEZ1, PHB1P19,
GAPDHP36, CTD-2014B16.1, MX2, DOK2, RPL7P16, KRT18P3, ARHGAP25, HNMT, RTP1, MS4A2, PRPS1L1, RPSAP51, TASL, KRTAP4-7, NPM1P36, CRYBB1, UBE2Q2P6, RP11-1348G14.1, NPL, ABCA11P, RP11-188C12.2, HESX1, HAVCR2, HK3, RP11-157J24.1,
CYP2A6, C22orf42, RP11-1348G14.7, SLC15A5, FCGR3A, AVP, PROZ, SIGLEC9, CYP2T1P, KRT8P25, MROH9, CTD-3018O17.6, AP000705.8, AC092568.1, AC002056.3, RAB40AL, WI2-89927D4.1, VIM2P, IRF8, PGGT1BP1, OXT, RPL7P45, CEACAM4, GNGT2, CT47B1,
LINC00265-2P, KRT8P41, APBB1IP, ZNF124, GPR84, CARD6, ATP5PDP4, ACTG1P10, SEPTIN7P4, KCNE1, SIGLEC10, PRMT5P1, HMGB1P3, ZDHHC11, NPM1P2, RNASE1, RP11-175P19.2, EBI3, KCNK6, RBM41, PRTFDC1, GPR34, PRSS46P, AC104131.1, AC118758.1,
KRT8P48, TMSB4XP2, PPP5D1P, OFCC1, SMAD5, GAB3, POMK, MTND2P33, RANP8, EIF4A1P11, CMKLR1, GTF2IRD1P1, POU3F2, OASL, OIP5, IGSF21, GKN2, RP11-392A14.9, RP11-382A20.1, RUBCNL, TAS2R31, HMOX1, ZNHIT3, EIF4A2P3, ASRGL1,
MAB21L3, AC074141.1, STX8P1, PWP2, RP11-302B13.1, UQCRHP2, LRRC25, VNN1, POFUT3, HPRT1, CARD17P, RP11-754I20.3, CD5L, SEMG1, RPL7P31, CEACAM21, MTFMT, GAPDHP37, TANGO2, RPS6P20, TMEM106A, CCL3L3, GPR35, GPN3P1, ADRA1A

Transcription factor: ZNF200 (zinc finger protein 200)
